GO term: negative regulation of protein linear polyubiquitination
Species: Macaca mulatta
Database: Gene Ontology annotations
Description: Any process that stops, prevents or reduces the frequency, rate or extent of protein linear polyubiquitination.
Identifier: GO:1902529
Synonyms: down regulation of protein linear polyubiquitination; down-regulation of protein linear polyubiquitination; downregulation of protein linear polyubiquitination
Parent terms: is a regulation of protein linear polyubiquitination; is a negative regulation of protein polyubiquitination
Regulates: negatively regulates protein linear polyubiquitination
Aspect: biological process
Evidence codes: ISS sequence or structural similarity

Genes annotated directly (1):
- STK4 (serine/threonine kinase 4): involved in, ISS
